# Orbital-infiltrating cd34+ ofs, Thyroid

Organism: Homo sapiens
Source: singleCellBase
Tissue: Thyroid

Markers, PMID 30517642 (2):
CD34, COL1A1

Papers: Insights Into Local Orbital Immunity: Evidence for the Involvement of the Th18 Cell Pathway in Thyroid-Associated Ophthalmopathy
